REST_Panc1_hg19_4 (part 2 of 2)
Homo sapiens, Harmonizome dataset ENCODE Transcription Factor Binding Site Profiles

Set type: transcription factor binding site profile
Association: gene-transcription factor binding site profile associations by binding of transcription factor near transcription start site of gene in cell line
Measurement: transcription factor DNA-binding by ChIP-seq

Genes, continued:
MSH2, MSH3, MSH6, MSL1, MSL2, MSL3B, MST1, MST1P2, MSTO1, MSTO2P, MT1DP, MT1IP, MT2A, MTA2, MTBP, MTCH1, MTCH2, MTCL3, MTCP1, MTERF1, MTERF3, MTERF4, MTF1, MTF2, MTFP1,
MTG2, MTHFD1L, MTHFD2, MTHFR, MTHFSD, MTIF2, MTMR10, MTMR2, MTO1, MTOR, MTRES1, MTRFR, MTRNR2L1, MTX2, MTX3, MUC1, MUL1, MUS81, MUTYH, MVD, MVK, MYADM, MYBL1, MYC, MYEF2,
MYEOV, MYH7B, MYH9, MYL12A, MYL12B, MYL6, MYL6B, MYLIP, MYLK-AS1, MYNN, MYO18A, MYO1A, MYO6, MYO9B, MYRIP, MYSM1, MYT1, MZF1, MZT2A, MZT2B, N4BP2, NAA38, NAA40, NAA50, NABP1,
NABP2, NACA, NACC1, NACC2, NADK2, NAGK, NAGLU, NAGPA, NALF2, NANOS1, NAP1L4, NAPEPLD, NARF, NARS1, NAT10, NAT14, NAT8B, NAT9, NAXE, NBAS, NBN, NBPF1, NBPF15, NBPF3, NCAPD2,
NCAPD3, NCAPH2, NCBP2, NCBP3, NCDN, NCEH1, NCOA2, NCOA3, NCOA5, NCOA7, NCOR1, NCSTN, NDEL1, NDUFA1, NDUFA12, NDUFA3, NDUFA5, NDUFA7, NDUFA9, NDUFAB1, NDUFAF1, NDUFAF2, NDUFAF3, NDUFAF5, NDUFAF6,
NDUFAF7, NDUFAF8, NDUFB1, NDUFB11, NDUFB4, NDUFB5, NDUFB7, NDUFB8, NDUFB9, NDUFC2, NDUFC2-KCTD14, NDUFS1, NDUFS3, NDUFS4, NDUFS7, NEAT1, NEBL, NECAB3, NECAP2, NEFH, NEFM, NEK4, NEK8, NELFA, NELFB,
NELFCD, NEMF, NEMP2, NENF, NEU3, NEUROD4, NF1, NFASC, NFAT5, NFATC1, NFATC2, NFATC2IP, NFE2L1, NFE2L2, NFKB2, NFKBIA, NFKBIB, NFKBID, NFU1, NFX1, NFYA, NFYB, NFYC, NGDN, NGRN,
NHERF1, NHLRC2, NHLRC3, NHSL1-AS1, NIF3L1, NIFK, NIM1K, NIN, NINL, NIP7, NIPA2, NIPSNAP2, NIT1, NKAIN2, NKAPD1, NKIRAS1, NKIRAS2, NKRF, NLE1, NLRP14, NLRP6, NMBR, NME1, NME1-NME2, NME2,
NME3, NME6, NMNAT1, NMNAT2, NMS, NOA1, NOC2L, NOC3L, NOC4L, NOCT, NOL10, NOL11, NOL3, NOL7, NOL9, NOLC1, NOM1, NONO, NOP14-AS1, NOP16, NOP53, NOP56, NOP58, NOTCH2NLA, NOTUM,
NPAS4, NPAT, NPC1, NPDC1, NPLOC4, NPM1, NPM3, NPPA, NPPB, NPTN, NPTXR, NQO2, NR1H2, NR1H3, NR4A1, NR6A1, NRARP, NRBF2, NRDC, NRF1, NRIP1, NRP1, NRSN1, NRXN1, NSA2,
NSD2, NSFL1C, NSG2, NSL1, NSMCE1, NSMCE2, NSMCE4A, NSRP1, NSUN4, NSUN5, NT5C, NT5C2, NT5C3A, NT5DC1, NT5DC2, NT5DC3, NT5E, NTN1, NTPCR, NTSR1, NTSR2, NUAK1, NUBP1, NUCKS1, NUCLEOLIN,
NUDCD2, NUDCD3, NUDT1, NUDT15, NUDT16L2P, NUDT19, NUDT3, NUDT9, NUF2, NUFIP2, NUP107, NUP133, NUP153, NUP155, NUP160, NUP205, NUP35, NUP54, NUP62, NUP85, NUP88, NUP98, NUPR1, NUSAP1, NWD1,
NXF1, NXN, NXNL2, NXPH1, NYAP2, OARD1, OAS3, OAT, OAZ1, OAZ3, OBI1, ODC1, ODF2L, OGA, OGDH, OGDHL, OGFOD2, OGFOD3, OGFR, OGT, OIP5, OIP5-AS1, OLFM3, OLMALINC, OMA1,
ONECUT2, OPA1, OPRM1, OPTC, OR1E1, OR1E2, OR1I1, OR2Z1, OR4X2, ORAI1, ORC5, OS9, OSCAR, OSER1, OSGEP, OSGEPL1, OSGIN2, OSMR, OSR2, OSTM1, OTOP3, OTUB1, OTUD7B, OXA1L, OXLD1,
OXSR1, P2RX5, P2RX5-TAX1BP3, P3H4, P4HA1, P4HB, PA2G4, PAAF1, PABPC1, PABPC4, PACRG, PADI4, PAF1, PAFAH1B2, PAFAH2, PAGR1, PAIP1, PAK2, PAK4, PALB2, PALS1, PAN2, PANK3, PANX1, PANX3,
PAOX, PAQR4, PAQR9, PARD6A, PARD6B, PARK7, PARL, PARN, PARP12, PARP2, PARP9, PARVA, PATJ, PAWR, PAX5, PAXBP1, PAXBP1-AS1, PBK, PBLD, PBRM1, PBX3, PCBD2, PCBP1, PCBP1-AS1, PCCB,
PCDH8, PCDHA13, PCDHGA4, PCED1A, PCF11, PCGF2, PCID2, PCIF1, PCK2, PCLO, PCMT1, PCMTD2, PCNA-AS1, PCNP, PCNT, PCSK1, PCSK1N, PCSK2, PCSK7, PCYT1A, PDAP1, PDCD11, PDCD2, PDCD2L, PDCD4,
PDCD5, PDE10A, PDE1B, PDE2A, PDE3B, PDE6D, PDE7A, PDGFA, PDGFB, PDHX, PDIA3, PDIA4, PDIK1L, PDLIM1, PDLIM7, PDRG1, PDS5A, PDS5B, PDSS2, PDXDC1, PDZD8, PEAR1, PEBP1, PELP1, PENK,
PEPD, PERP, PET117, PEX10, PEX11B, PEX12, PEX16, PEX19, PEX3, PEX39, PEX5L, PEX6, PEX7, PFDN2, PFDN5, PFKM, PFN1, PFN2, PFN4, PGAM2, PGAM5, PGAP2, PGGT1B, PGK1, PGM1,
PGP, PGRMC2, PGS1, PHACTR4, PHB1, PHB2, PHF12, PHF14, PHF19, PHF21A, PHF21B, PHGDH, PHIP, PHLDA1, PHLDA2, PHRF1, PHYHIPL, PIAS1, PIDD1, PIGB, PIGG, PIGH, PIGK, PIGL, PIGO,
PIGT, PIGV, PIGY, PIGZ, PIH1D2, PIK3R1, PIK3R3, PIK3R4, PIKFYVE, PILRB, PIM2, PIM3, PIP4K2A, PITPNC1, PJA2, PJVK, PKD1, PKD2L2, PKIG, PKM, PKMYT1, PKN2, PKP2, PLA2G4C, PLAG1,
PLAGL2, PLAU, PLBD2, PLD1, PLEC, PLEKHA1, PLEKHB2, PLEKHF1, PLEKHG2, PLEKHH3, PLEKHJ1, PLEKHM3, PLEKHO2, PLIN1, PLK1, PLK2, PLK3, PLOD2, PLPP1, PLPPR3, PLS1, PLXNA3, PMAIP1, PMM2, PMS2,
PMS2P1, PMVK, PNMA1, PNMA2, PNO1, PNPLA2, PNPT1, PNRC1, PNRC2, POC5, PODXL2, POFUT1, POFUT4, POGK, POGLUT3, POLA2, POLD3, POLD4, POLDIP2, POLDIP3, POLE, POLE2, POLE3, POLG, POLH,
POLL, POLM, POLQ, POLR1A, POLR1B, POLR1C, POLR1D, POLR1E, POLR1F, POLR2A, POLR2B, POLR2C, POLR2D, POLR2H, POLR2I, POLR2K, POLR2L, POLR3A, POLR3B, POLR3C, POLR3G, POLR3K, POP4, POPDC3, POR,
POU2F1, POU3F1, POU4F2, POU4F3, PPA1, PPARG, PPARGC1A, PPCDC, PPCS, PPDPF, PPFIA3, PPHLN1, PPIA, PPIB, PPIE, PPIH, PPIL1, PPIL3, PPIL4, PPIL6, PPL, PPM1E, PPM1G, PPM1L, PPME1,
PPOX, PPP1CA, PPP1CC, PPP1R12A, PPP1R14A, PPP1R14B, PPP1R15B, PPP1R2, PPP1R21, PPP1R27, PPP1R35, PPP1R3D, PPP1R8, PPP1R9B, PPP2CA, PPP2R1A, PPP2R1B, PPP2R3B, PPP2R5A, PPP4C, PPP4R1L, PPP4R3A, PPP4R3B, PPP6R1, PPP6R3,
PPRC1, PPT1, PPWD1, PQBP1, PRADC1, PRC1, PRCC, PRCP, PRDM10, PRDM10-DT, PRDM2, PRDM8, PRDX1, PRDX3, PRDX5, PRECSIT, PREP, PRG3, PRKAA1, PRKAB2, PRKACB, PRKAG1, PRKAR1B, PRKDC, PRKN,
PRKRA, PRLHR, PRMT1, PRMT2IP, PRMT5, PRMT7, PRMT8, PROB1, PROCA1, PRORSD1P, PROSER1, PROSER3, PRP4K, PRPF3, PRPF31, PRPF40A, PRPF8, PRPSAP1, PRR13, PRR14, PRRC1, PRRT2, PRSS23, PRSS27, PRSS45P,
PRTG, PRUNE1, PRUNE2, PRXL2B, PSAP, PSCA, PSD, PSENEN, PSMA1, PSMA2, PSMA4, PSMA7, PSMB1, PSMB2, PSMB4, PSMB5, PSMB6, PSMB7, PSMC1, PSMC2, PSMC3, PSMC3IP, PSMC4, PSMD1, PSMD12,
PSMD13, PSMD14, PSMD2, PSMD3, PSMD4, PSMD7, PSMD8, PSMD9, PSME4, PSMG2, PSMG3, PSPC1, PSPH, PSTK, PTAR1, PTBP1, PTBP2, PTCD1, PTCD3, PTDSS1, PTDSS2, PTEN, PTGES3, PTGR2, PTGR3,
PTK2, PTK6, PTMA, PTMS, PTP4A1, PTP4A2, PTPN11, PTPN12, PTPN14, PTPN18, PTPN4, PTPN9, PTPRN, PTPRN2, PTPRR, PTPRT, PTRH2, PTS, PTX3, PUF60, PUM1, PUM3, PURA, PURB, PUS1,
PUS3, PVT1, PWP1, PWWP2A, PXMP2, PXN, PXT1, PYCR1, PYGB, PYGO2, PYM1, PYY2, QKI, QPCTL, QRICH1, QRSL1, QSER1, QSOX1, QSOX2, QTGAL, QTRT1, QTRT2, RAB11A, RAB11FIP3, RAB11FIP4,
RAB20, RAB22A, RAB28, RAB2A, RAB30, RAB34, RAB35, RAB37, RAB39A, RAB3C, RAB41, RAB5A, RAB6A, RABEP1, RABGAP1, RABGAP1L, RABGEF1, RABGGTB, RABIF, RAC1, RACK1, RAD1, RAD17, RAD23A, RAD23B,
RAD50, RAD51, RAD9A, RAD9B, RAET1G, RAF1, RAI14, RALA, RALBP1, RALGAPB, RAMAC, RAMP2, RANBP1, RANBP10, RANBP2, RANBP3, RANBP9, RAP1B, RAP2B, RAP2C, RAPGEF6, RAPGEFL1, RARS1, RASA1, RASGEF1A,
RASL11A, RASSF4, RASSF7, RASSF8, RB1, RB1CC1, RBAK, RBAK-RBAKDN, RBBP4, RBBP5, RBBP6, RBBP8, RBKS, RBM10, RBM12, RBM12B, RBM12B-AS1, RBM14, RBM14-RBM4, RBM15, RBM15B, RBM22, RBM25, RBM26, RBM26-AS1,
RBM27, RBM28, RBM3, RBM33, RBM34, RBM39, RBM42, RBM45, RBM4B, RBM6, RBM7, RBM8A, RBMX, RBMXL1, RBPJ, RBSN, RBX1, RCC1, RCC1L, RCCD1, RCE1, RCOR2, RCOR3, RDH10, RDX,
RECQL4, RECQL5, REEP3, REEP5, RELA, RELB, RELL2, RELT, REPIN1, REPS1, RER1, RERE, RESF1, RESP18, REST, RETREG2, RETSAT, REV1, REV3L, REXO1, RFC2, RFC3, RFC4, RFK, RFNG,
RFX4, RFXANK, RGL2, RGL4, RGP1, RGS10, RGS17, RGS2, RGS5, RGS7, RHBDD1, RHBDF1, RHOB, RHOBTB3, RHOG, RHOT1, RHOT2, RHPN2, RIC3, RIC8A, RICTOR, RIF1, RIGI, RIMKLA, RIMOC1,
RIMS1, RIMS2, RIOK1, RIPK2, RIPK4, RIPOR3, RIT1, RITA1, RLIM, RMC1, RMDN3, RMI1, RMND5B, RMRP, RNASEH1, RNASEH2A, RNASEH2C, RND3, RNF11, RNF113A, RNF114, RNF115, RNF121, RNF123, RNF13,
RNF130, RNF135, RNF138P1, RNF141, RNF146, RNF166, RNF168, RNF169, RNF19B, RNF207, RNF213, RNF214, RNF216, RNF217-AS1, RNF220, RNF222, RNF25, RNF26, RNF34, RNF38, RNF4, RNF41, RNF44, RNF6, RNGTT,
RNH1, RNPEP, RNPS1, RNU11, RNU12, RNU4ATAC, RO60, ROBO3, ROCK1P1, ROPN1L, ROR1, RPAIN, RPAP1, RPE, RPF1, RPF2, RPH3A, RPL10, RPL10A, RPL11, RPL12, RPL13, RPL13A, RPL13AP5, RPL14,
RPL15, RPL17, RPL17-C18orf32, RPL18, RPL18A, RPL19, RPL21, RPL21P28, RPL22, RPL22L1, RPL23, RPL23A, RPL24, RPL26, RPL26L1, RPL27A, RPL28, RPL29, RPL3, RPL30, RPL31, RPL34, RPL35, RPL35A, RPL36,
RPL36A, RPL36A-HNRNPH2, RPL36AL, RPL37, RPL37A, RPL38, RPL39, RPL4, RPL41, RPL5, RPL6, RPL7, RPL7A, RPL7L1, RPL8, RPLP0, RPLP1, RPLP2, RPN1, RPP25, RPP25L, RPP40, RPPH1, RPRD1B, RPRD2,
RPS10, RPS10-NUDT3, RPS11, RPS12, RPS14, RPS15, RPS15A, RPS16, RPS19, RPS2, RPS20, RPS21, RPS23, RPS24, RPS25, RPS26, RPS27, RPS27A, RPS27L, RPS28, RPS3, RPS3A, RPS4X, RPS5, RPS6,
RPS6KA4, RPS6KB1, RPS6KB2, RPS7, RPS8, RPS9, RPSA, RPTOR, RPUSD2, RPUSD4, RRM1, RRM2, RRN3, RRN3P3, RRP12, RRP15, RRP1B, RRP36, RRP7BP, RRP8, RRS1, RSAD1, RSBN1L, RSF1, RSL1D1,
RSL24D1, RSRC1, RSRC2, RSRP1, RTEL1, RTEL1-TNFRSF6B, RTF1, RTKN2, RTL8C, RTN2, RTN4, RTN4IP1, RTTN, RUBCN, RUFY2, RUNDC3A, RUSC2, RUSF1, RUVBL1, RUVBL2, RWDD1, RXFP3, RYR1, S100A10, S100A11,
S100A13, S100A2, S100A3, S100PBP, SACK1D, SAFB, SAFB2, SAMD11, SAMD4B, SAMD8, SAP30, SAP30BP, SAR1A, SAR1B, SARM1, SARS2, SART1, SART3, SASS6, SAT1, SAV1, SAYSD1, SBDS, SBF2, SBNO2,
SC5D, SCAF8, SCAMP1, SCAMP4, SCAMP5, SCAND1, SCAP, SCARNA13, SCARNA16, SCARNA2, SCARNA27, SCD, SCFD1, SCG2, SCG3, SCGN, SCHIP1, SCLY, SCN2A, SCN3B, SCN8A, SCNM1, SCO2, SCRIB, SCRN1,
SCRT1, SCRT2, SDAD1, SDC4, SDCBP, SDF2, SDHA, SDHAF1, SDHAF3, SDHAP3, SDHB, SDHC, SDHD, SDK1, SDSL, SEC11A, SEC11C, SEC13, SEC14L1, SEC14L5, SEC22B, SEC23IP, SEC24B, SEC24B-AS1, SEC24C,
SEC31A, SEC61G, SEC62, SEC63, SECISBP2, SECISBP2L, SELENOF, SELENOH, SELENON, SELENOT, SELENOV, SELENOW, SEMA3C, SEMA4B, SENP1, SENP5, SENP7, SEPHS1, SEPHS2, SEPSECS, SEPTIN11, SEPTIN2, SEPTIN7, SEPTIN7P2, SEPTIN9,
SERAC1, SERBP1, SERF2-C15ORF63, SERINC5, SERP1, SERPINA10, SERPINA3, SERPINB1, SERPINC1, SERPINE1, SERPINH1, SERTAD1, SERTAD2, SERTAD3, SESN1, SESN2, SETD1B, SETD3, SETD4, SETD5, SETD9, SETDB1, SEZ6, SEZ6L, SEZ6L2,
SF1, SF3A2, SF3A3, SF3B2, SF3B3, SF3B4, SF3B5, SF3B6, SFN, SFPQ, SFR1, SFSWAP, SFT2D3, SFXN1, SFXN2, SFXN4, SGMS1, SGO2, SGSM2, SH2B1, SH2B3, SH3BP4, SH3GLB1, SH3RF2, SH3YL1,
SHARPIN, SHC1, SHF, SHISAL1, SHLD1, SHLD2, SHOC2, SHPRH, SHTN1, SIAH2, SIGMAR1, SIK1, SIL1, SIM2, SIN3A, SINHCAF, SIPA1, SIRAL1, SIRAL2, SIRT1, SIRT2, SIRT3, SIRT5, SIRT6, SIRT7,
SIX1, SIX5, SKI, SKIC3, SKIC8, SKIL, SKOR1, SKP1, SLC12A2, SLC12A5, SLC12A7, SLC15A4, SLC16A1, SLC16A3, SLC17A6, SLC19A1, SLC1A5, SLC20A1, SLC22A4, SLC25A13, SLC25A15, SLC25A16, SLC25A21, SLC25A22, SLC25A28,
SLC25A3, SLC25A33, SLC25A36, SLC25A4, SLC25A40, SLC25A44, SLC25A45, SLC25A51, SLC26A10P, SLC26A2, SLC26A4, SLC29A1, SLC29A3, SLC2A6, SLC2A8, SLC30A1, SLC30A6, SLC30A7, SLC33A1, SLC33A2, SLC35A3, SLC35A4, SLC35A5, SLC35B1, SLC35B3,
SLC35E1, SLC35F1, SLC35F2, SLC35F4, SLC35F5, SLC35F6, SLC35G1, SLC35G2, SLC35H1, SLC36A4, SLC37A4, SLC38A1, SLC38A10, SLC38A12, SLC38A2, SLC39A1, SLC39A10, SLC39A11, SLC39A13, SLC39A3, SLC39A6, SLC39A9, SLC3A2, SLC41A1, SLC45A4,
SLC4A1AP, SLC4A8, SLC52A2, SLC5A3, SLC5A6, SLC60A2, SLC61A1, SLC66A2, SLC67A1, SLC68A1, SLC6A5, SLC6A6, SLC6A9, SLC71A1, SLC75A1, SLC7A10, SLC7A14, SLC7A5P1, SLC7A5P2, SLC7A6OS, SLC8A2, SLC9A1, SLC9A3-OT1, SLC9A8, SLC9B1,
SLCO4A1, SLF2, SLFN12, SLFNL1, SLIRP, SLITRK1, SLTM, SLX9, SMAD2, SMAD3, SMAD6, SMAP1, SMARCA4, SMARCC2, SMARCE1, SMC3, SMC4, SMC5, SMC6, SMCHD1, SMCR8, SMG1, SMG7, SMG7-AS1, SMG9,
SMIM12, SMIM15, SMIM7, SMOX, SMPD2, SMPD3, SMPD4, SMYD5, SNAP25, SNAPC5, SNAPIN, SND1, SNF8, SNHG1, SNHG10, SNHG11, SNHG12, SNHG15, SNHG20, SNHG29, SNHG3, SNHG32, SNHG4, SNHG5, SNHG6,
SNHG7, SNHG9, SNORA13, SNORA14B, SNORA16A, SNORA17A, SNORA17B, SNORA21, SNORA26, SNORA3A, SNORA44, SNORA50C, SNORA57, SNORA6, SNORA61, SNORA64, SNORA70, SNORA71D, SNORA71E, SNORA78, SNORA80B, SNORA84, SNORA9, SNORD101, SNORD104,
SNORD110, SNORD12B, SNORD12C, SNORD15A, SNORD16, SNORD18A, SNORD1C, SNORD2, SNORD24, SNORD25, SNORD26, SNORD27, SNORD28, SNORD29, SNORD35B, SNORD36B, SNORD42B, SNORD43, SNORD44, SNORD45A, SNORD45C, SNORD46, SNORD48, SNORD49A, SNORD49B,
SNORD50A, SNORD50B, SNORD54, SNORD55, SNORD58A, SNORD58B, SNORD59A, SNORD60, SNORD61, SNORD68, SNORD74, SNORD75, SNORD76, SNORD77, SNORD88A, SNORD88B, SNORD95, SNORD96A, SNRNP200, SNRNP25, SNRNP27, SNRNP40, SNRNP70, SNRPA1, SNRPB,
SNRPB2, SNRPC, SNRPD1, SNRPD2, SNRPD3, SNRPE, SNRPF, SNTG1, SNUPN, SNX1, SNX11, SNX15, SNX17, SNX18, SNX19, SNX3, SNX5, SOAT1, SOCS1, SOCS2, SOCS3, SOD2, SOS1, SOX12, SOX4,
SOX9, SP1, SP100, SP2, SP3, SPA17, SPAG4, SPAG5, SPAG5-AS1, SPAG7, SPAG9, SPATA2, SPATA20, SPATA33, SPATS2, SPCS2, SPDL1, SPEN, SPEN-AS1, SPHK2, SPIN1, SPIN3, SPINT2, SPINT3, SPIRE1,
SPIRE2, SPNS1, SPOP, SPOPL, SPPL2A, SPPL2B, SPRED1, SPRTN, SPRY4, SPRYD4, SPSB1, SPTAN1, SQOR, SQSTM1, SRA1, SRBD1, SRCAP, SREBF1, SREBF2, SREK1, SREK1IP1, SRFBP1, SRP14, SRP19, SRP68,
SRPK1, SRPRA, SRRD, SRRM1, SRRM2, SRRM3, SRRM4, SRRT, SRSF1, SRSF10, SRSF2, SRSF3, SRSF4, SRSF5, SRSF6, SRSF7, SRSF8, SRSF9, SS18L1, SSB, SSBP1, SSBP2, SSH2, SSNA1, SSR2,
SSRP1, SST, SSTR5, SSU72, SSX2IP, ST20, ST20-AS1, ST20-MTHFS, ST3GAL1, ST7L, ST8SIA3, STAG1, STAG2, STAM2, STAMBPL1, STARD10, STARD3NL, STARD7, STAT1, STAT3, STAT5A, STAT6, STBD1, STC2, STIM1,
STIP1, STK11IP, STK16, STK17A, STK17B, STK25, STK3, STK36, STK40, STKLD1, STMN1, STMN2, STMN3, STMP1, STPG1, STRA13, STRADA, STRADB, STRIP1, STT3A, STT3B, STUB1, STX10, STX12, STX16,
STX16-NPEPL1, STX18, STX1A, STX5, STX6, STX8, STXBP3, STXBP4, STXBP5, STXBP5L, STYXL1, SUFU, SUGCT, SUGT1, SUGT1P1, SUGT1P3, SULT2B1, SUMF2, SUMO2, SUPT3H, SUPT5H, SUPT6H, SUPT7L, SUPV3L1, SURF4,
SUSD1, SUV39H2, SUZ12, SVBP, SVOP, SWAP70, SYCP2, SYDE2, SYF2, SYN1, SYNCRIP, SYNDIG1L, SYNJ1, SYNM, SYNRG, SYP, SYPL1, SYT14, SYT4, SYT5, SYT6, SYVN1, TAB1, TACC3, TACO1,
TADA1, TADA2A, TADA3, TAF10, TAF11, TAF12, TAF15, TAF1A, TAF1B, TAF1D, TAF2, TAF3, TAF5, TAF6, TAF6L, TAF7, TAF8, TAF9, TAFAZZIN, TAGLN2, TALDO1, TAOK1, TAOK2, TAOK3, TARDBP,
TARS1, TARS2, TAS1R1, TATDN1, TATDN3, TAX1BP1, TAX1BP3, TBC1D12, TBC1D13, TBC1D15, TBC1D20, TBC1D22B, TBC1D23, TBC1D30, TBC1D8, TBCB, TBCC, TBCCD1, TBCD, TBK1, TBL1X, TBL1XR1, TBP, TBPL1, TCAF1,
TCERG1, TCF12, TCF25, TCF3, TCF7L2, TCHP, TCIRG1, TCP1, TCTN1, TDP2, TDRD3, TEAD2, TEAD4, TEDC1, TEDC2, TEFM, TEKTIP1, TEN1, TEN1-CDK3, TENT2, TENT5C, TEPSIN, TERC, TERF2, TERF2IP,
TES, TESMIN, TFAM, TFAP4, TFCP2, TFPT, TFRC, TGFBR2, TGM2, TGOLN2, TGS1, THADA, THAP10, THAP2, THAP4, THAP8, THAP9, THEM4, THEM6, THNSL1, THOC1, THOC2, THOC5, THOC6, THOP1,
THSD1P1, THUMPD1, TIA1, TIAL1, TIGD1, TIGD3, TIGD5, TIGD7, TIMM10, TIMM10B, TIMM17A, TIMM17B, TIMM21, TIMM29, TIMM44, TIMM50, TIMM8A, TIMM8B, TIMM9, TIMMDC1, TIPARP, TIPARP-AS1, TIPIN, TJAP1, TK1,
TK2, TKT, TLCD1, TLCD5, TLE3, TLN1, TM2D1, TM2D3, TM4SF1, TM7SF2, TM9SF3, TM9SF4, TMA16, TMBIM1, TMBIM4, TMBIM6, TMC7, TMCC1, TMCO1, TMED1, TMED2, TMEM105, TMEM106B, TMEM117, TMEM120A,
TMEM121B, TMEM123, TMEM126A, TMEM126B, TMEM128, TMEM129, TMEM131, TMEM131L, TMEM134, TMEM135, TMEM138, TMEM145, TMEM147, TMEM14B, TMEM14C, TMEM151B, TMEM167A, TMEM175, TMEM179, TMEM179B, TMEM18, TMEM181, TMEM183A, TMEM183BP, TMEM185B,
TMEM186, TMEM187, TMEM196, TMEM198, TMEM205, TMEM214, TMEM217, TMEM222, TMEM229A, TMEM230, TMEM237, TMEM238, TMEM242, TMEM248, TMEM250, TMEM258, TMEM259, TMEM263, TMEM267, TMEM268, TMEM38A, TMEM39A, TMEM39B, TMEM41A, TMEM41B,
TMEM42, TMEM43, TMEM62, TMEM65, TMEM68, TMEM69, TMEM72-AS1, TMEM80, TMEM87A, TMEM94, TMEM97, TMEM9B, TMPO, TMSB10, TMSB4X, TMTC1, TMTC3, TMX2, TMX2-CTNND1, TMX3, TNFAIP2, TNFRSF12A, TNFRSF14, TNFRSF21, TNFRSF6B,
TNKS2, TNNI3, TNPO2, TNPO3, TNR, TNRC18, TNS2, TNS3, TOB1, TOB2, TOB2P1, TOE1, TOLLIP, TOMM20, TOMM22, TOMM5, TOMM6, TOMM7, TOMM70, TOP1, TOP3A, TOP3B, TOPBP1, TOPORS, TOR1A,
TOR1AIP1, TOR1AIP2, TOR3A, TP53, TP53BP2, TP53I13, TP53I3, TPBG, TPCN2, TPD52, TPD52L2, TPH2, TPI1P2, TPK1, TPM2, TPRN, TPSG1, TPST1, TPX2, TRA2A, TRA2B, TRADD, TRAF3IP2-AS1, TRAF4, TRAF7,
TRAK2, TRAP1, TRAPPC12, TRAPPC13, TRAPPC14, TRAPPC3, TRAPPC4, TRDMT1, TRERF1, TRIAP1, TRIB1, TRIB2, TRIM13, TRIM23, TRIM24, TRIM25, TRIM28, TRIM3, TRIM41, TRIM44, TRIM47, TRIM52, TRIM59, TRIM65, TRIM67,
TRIM7, TRIM9, TRIO, TRIP12, TRIP13, TRIP4, TRIQK, TRIR, TRMT1, TRMT10C, TRMT11, TRMT112, TRMT13, TRMT2A, TRMT2B, TRMT44, TRMT6, TRMT61A, TRMT61B, TRNP1, TRPC1, TRPC4AP, TRPC7, TRPM7, TRUB1,
TRUB2, TSACC, TSC22D1, TSC22D2, TSEN15, TSEN34, TSEN54, TSFM, TSG101, TSHZ1, TSKU, TSLIG1, TSLIG3B, TSN, TSNAX, TSNAX-DISC1, TSNAXIP1, TSPAN13, TSPAN4, TSR1, TSR3, TSSC4, TTC13, TTC14, TTC17,
TTC19, TTC21A, TTC23, TTC31, TTC32, TTC4, TTC41P, TTC9B, TTC9C, TTI1, TTLL11, TTLL3, TTLL7, TTLL9, TTYH3, TUBA1B, TUBA1C, TUBB2A, TUBB3, TUBB4B, TUBD1, TUBGCP2, TUBGCP3, TUBGCP4, TUBGCP5,
TUFM, TUSC2, TUT1, TUT4, TVP23B, TWF2, TWNK, TXN, TXNDC11, TXNDC12, TXNDC15, TXNDC17, TXNDC9, TXNIP, TXNL1, TXNL4A, TXNL4B, TXNRD1, TXNRD2, TYMP, TYMS, TYMSOS, TYW1, TYW3, TYW5,
U2AF1, U2AF1L4, U2AF2, U2SURP, UACA, UAP1, UBA2, UBAC2, UBAC2-AS1, UBALD1, UBAP1, UBAP2, UBAP2L, UBB, UBC, UBE2B, UBE2D1, UBE2D2, UBE2D3, UBE2D4, UBE2F, UBE2F-SCLY, UBE2G1, UBE2G2, UBE2J2,
UBE2M, UBE2N, UBE2Q2, UBE2Q2P1, UBE2R2, UBE2S, UBE2V2, UBE2W, UBE2Z, UBE3A, UBE3B, UBFD1, UBIAD1, UBL5, UBL7, UBLCP1, UBOX5, UBP1, UBQLN1, UBQLN4, UBR5, UBTD1, UBTF, UBXN1, UCHL5,
UCK2, UCN, UCP2, UEVLD, UFC1, UFL1, UFSP1, UGCG, UGDH, UGGT1, UHMK1, UIMC1, ULK2, ULK3, UMPS, UNC13A, UNC13D, UNC45A, UNC50, UNC5B, UNC80, UNG, UNK, UPP1, UQCC1,
UQCC2, UQCC3, UQCC5, UQCC6, UQCRB, UQCRH, URGCP, UROD, UROS, USE1, USF1, USF2, USO1, USP1, USP11, USP2, USP21, USP24, USP28, USP3, USP30, USP32, USP34, USP36, USP37,
USP38, USP39, USP4, USP40, USP42, USP47, USP48, USP7, USPL1, UTP11, UTP14A, UTP18, UTP25, UTP4, UTP6, UTS2B, VAMP1, VAMP4, VAPB, VASN, VASP, VAT1, VAX1, VCL, VCPKMT,
VDAC1, VDAC2, VEGFA, VEZF1, VEZT, VGF, VIL1, VIM, VIP, VIRMA, VMA12, VMA21, VMA22, VMP1, VPS11, VPS13D, VPS16, VPS25, VPS26A, VPS26B, VPS28, VPS29, VPS33A, VPS33B, VPS35L,
VPS36, VPS37C, VPS37D, VPS45, VPS50, VPS72, VPS8, VPS9D1, VRK3, VSIG10, VSIG10L, VSTM2A, VSTM2L, VSX1, VTA1, VTI1A, VTRNA1-1, VTRNA1-2, VTRNA1-3, VWA1, VWA8, VWC2L, WAC, WAPL, WASF1,
WASF2, WASH2P, WASHC2A, WASHC2C, WASHC4, WASHC5, WBP1L, WBP4, WDCP, WDFY1, WDR11, WDR13, WDR17, WDR20, WDR24, WDR26, WDR27, WDR31, WDR35, WDR36, WDR4, WDR41, WDR43, WDR45, WDR45B,
WDR47, WDR53, WDR54, WDR55, WDR5B, WDR62, WDR74, WDR75, WEE1, WIPI2, WNT6, WNT7B, WNT9A, WRAP53, WRNIP1, WSB1, WTAP, WWTR1-AS1, XIAP, XKR4, XKR7, XKR9, XPC, XPO1, XPO5,
XPO6, XPOT, XRCC2, XRCC4, XRCC5, XRCC6, XRN1, XRN2, XRRA1, XTBD1, YAE1, YAP1, YARS1, YBX1, YBX3, YDJC, YEATS4, YIF1A, YIPF2, YIPF3, YIPF6, YJU2B, YKT6, YTHDF2, YTHDF3,
YWHAE, YWHAH, YWHAH-AS1, YWHAQ, YWHAZ, YY1, YY1AP1, ZBED5, ZBED6, ZBED8, ZBTB1, ZBTB10, ZBTB11, ZBTB17, ZBTB20, ZBTB21, ZBTB24, ZBTB25, ZBTB33, ZBTB35, ZBTB37, ZBTB4, ZBTB40, ZBTB45, ZBTB5,
ZBTB6, ZBTB7A, ZC2HC1A, ZC3H10, ZC3H11A, ZC3H12C, ZC3H15, ZC3H3, ZC3H4, ZC3H6, ZC3H7B, ZC3H8, ZC3HAV1, ZC3HAV1L, ZC3HC1, ZCCHC10, ZCCHC17, ZCCHC2, ZCCHC3, ZCCHC4, ZCCHC7, ZCCHC8, ZCRB1, ZCWPW1, ZDHHC1,
ZDHHC14, ZDHHC16, ZDHHC17, ZDHHC22, ZDHHC4, ZDHHC5, ZDHHC6, ZDHHC8BP, ZFAND2A, ZFAND2B, ZFAND3, ZFAND4, ZFAND5, ZFAS1, ZFAT, ZFC3H1, ZFP30, ZFP36, ZFP36L2, ZFP62, ZFP64, ZFP69, ZFP69B, ZFP91, ZFP91-CNTF,
ZFPL1, ZFPM1, ZFR, ZFYVE27, ZFYVE9, ZG16B, ZGPAT, ZKSCAN1, ZKSCAN2, ZKSCAN5, ZMAT2, ZMAT3, ZMIZ1, ZMIZ2, ZMPSTE24, ZMYM1, ZMYM3, ZMYM5, ZMYM6, ZMYND12, ZNF10, ZNF101, ZNF143, ZNF146, ZNF148,
ZNF16, ZNF160, ZNF18, ZNF181, ZNF184, ZNF195, ZNF197, ZNF2, ZNF202, ZNF207, ZNF212, ZNF214, ZNF215, ZNF221, ZNF236, ZNF239, ZNF24, ZNF251, ZNF253, ZNF26, ZNF260, ZNF263, ZNF264, ZNF271P, ZNF274,
ZNF276, ZNF282, ZNF292, ZNF3, ZNF302, ZNF321P, ZNF326, ZNF329, ZNF331, ZNF335, ZNF33B, ZNF34, ZNF341, ZNF350, ZNF354A, ZNF362, ZNF367, ZNF384, ZNF391, ZNF394, ZNF397, ZNF398, ZNF414, ZNF425, ZNF438,
ZNF440, ZNF446, ZNF460, ZNF461, ZNF473, ZNF48, ZNF480, ZNF485, ZNF487, ZNF488, ZNF496, ZNF497, ZNF500, ZNF511, ZNF514, ZNF517, ZNF518A, ZNF524, ZNF525, ZNF543, ZNF544, ZNF546, ZNF554, ZNF555, ZNF561,
ZNF562, ZNF564, ZNF565, ZNF566, ZNF568, ZNF569, ZNF570, ZNF571, ZNF579, ZNF580, ZNF581, ZNF584, ZNF585A, ZNF586, ZNF593, ZNF595, ZNF598, ZNF606, ZNF611, ZNF622, ZNF623, ZNF626, ZNF630, ZNF639, ZNF644,
ZNF655, ZNF664, ZNF664-RFLNA, ZNF665, ZNF670, ZNF670-ZNF695, ZNF672, ZNF680, ZNF684, ZNF688, ZNF689, ZNF695, ZNF696, ZNF70, ZNF701, ZNF702P, ZNF707, ZNF718, ZNF721, ZNF740, ZNF746, ZNF747, ZNF75A, ZNF76, ZNF765,
ZNF767P, ZNF768, ZNF770, ZNF771, ZNF775, ZNF777, ZNF778, ZNF780A, ZNF780B, ZNF783, ZNF784, ZNF786, ZNF787, ZNF789, ZNF79, ZNF793, ZNF8, ZNF800, ZNF829, ZNF830, ZNF837, ZNF839, ZNF84, ZNF844, ZNF878,
ZNFX1, ZNHIT2, ZNHIT3, ZNHIT6, ZNRD2, ZNRF2, ZP3, ZPR1, ZSCAN21, ZSCAN22, ZSCAN25, ZSCAN26, ZSCAN29, ZSCAN30, ZSCAN31, ZSCAN4, ZSCAN9, ZSWIM1, ZSWIM4, ZSWIM5, ZSWIM6, ZSWIM7, ZSWIM8, ZWILCH, ZZZ3
